# METENKEFALIN

Organism: Homo sapiens
Source: DGIdb

Targets (4):
- OGFR (opioid growth factor receptor): TTD
- OPN4 (opsin 4): TTD
- OPRD1 (opioid receptor delta 1): TTD
- OPRM1 (opioid receptor mu 1): DTC
